Gene set: mekk3
Species: Homo sapiens
Database: Harmonizome dataset GeneRIF Biological Term Annotations
Set type: biological term
Association: gene-biological term associations from literature-supported statements describing functions of genes
Measurement: association by literature curation

Genes (13):
BIRC5 DDIT3 HSP90AA1 IKBKB JUN KSR2 MAP3K3 MAP3K7 NFKB1 NR2C2 RIPK1 TNF TNFRSF1A
